# fusiform gyrus, left, lateral bank of gyrus

Organism: Homo sapiens
Source: Harmonizome dataset Allen Brain Atlas Adult Human Brain Tissue Gene Expression Profiles
Set type: tissue
Association: gene-tissue associations by differential expression of gene across tissues
Measurement: gene expression by microarray

High expression (179):
CD244, IFT25, C5orf34, ATP5MC1P5, LIPH, LINC02880, OXCT1, ARMC10P1, TMEM242, PRPH2, GLP2R, C2orf69, FLJ45248, SEMA4A, NDUFC2, ERLEC1P1, GNMT, DNAL4, EXD1, C9orf40, TSPOAP1, GOT1L1, ZC3H15, ARMC10, SPC25,
RBBP7, ARHGEF28, COPS8, PYDC2, SLBP, PID1, COPS4, IQCF3, MTPN, WNT10B, PSORS1C1, CGREF1, GOLGA6L1, CMTM1, SLC22A9, CCL28, ARL10, TMSB10, CENPF, COG1, NPTX2, AHRR, AZIN1, LOC100129291, HPRT1,
DYDC2, NPPA, ANKRD30BL, BRMS1L, LRRC57, ARL4A, UNC5CL, LOC644189, ELFN2, SNCA, EPB41L4B, MYRIP, USP9X, BAG4, TWIST1, TMEM244, ATP6V1A, ZFP64, HS2ST1, FOXRED2, STIM1, MAP2K1, BORCS7, HINT1, CORO1A,
MLLT11, NOL9, TMEM233, WNT2B, MARCHF5, SNRNP27, ANXA8, CLDN4, GRB2, GYPB, SLC39A4, MYO16, SLC25A26, CYP4Z1, YIPF1, ARPP19, LOC653513, PAFAH1B1, VTI1B, ADGRB3, ZYG11B, SNX3, MSL3B, RILPL2, AHR,
DENR, GMFB, PLEKHA2, RAB27B, NHLRC1, CENPW, SPCS3, PLAAT5, IGSF22, TUBB2A, SPANXN2, PSMG3-AS1, CEP15, C10orf67, SRRD, MDH2, COA3, SNAP47, PJA1, MPHOSPH6, LOC375196, FHAD1, NCAM2, EIF2S1, CHMP1B,
ARPC4, SLC26A4-AS1, LANCL2, BEX2, DCDC2, IMMP2L, YAF2, SMS, GSKIP, MAPKAPK5-AS1, TMEM130, PCMT1, BHMT, CNRIP1, KLK5, SCARA5, AMN1, KIAA1191, OCA2, GALNT11, LINC00260, C22orf39, SGSM2, NIP7, MAN2B2,
C2orf80, THOC7, SIN3B, SLC22A10, SYTL2, GLT8D2, PGAP3, EIPR1, MAPT, ATP6V1C1, KCTD4, HIC2, SRSF12, UQCRFS1, ATP2B4, HOPX, ATP6V1H, KLF10, TOMM20, PGAM1, TIMM17A, PTER, SSTR1, PAK1, M1AP,
LYRM1, PPP1R14C, PSMB7, CUL2

Low expression (260):
C6orf47, TOB1, OASL, GNLY, TAS2R19, REEP4, KRTAP5-4, ZBED1, GALNT12, OAS3, C4orf33, GUSBP11, MXRA8, RCC2, AMDHD1, IFNLR1, ATP6V0A2, GBP3, TRPT1, ANGPTL2, SLC16A3, DTX2, FPGT, PGR, ADAM15,
TAS2R43, CCDC174, UHRF1, GUSBP1, ANP32B, LINC00467, FOXF1, EMILIN3, SLC12A9, ZCCHC10, LINC00926, TRIM13, LATS2, RUNX1-IT1, UPF3A, WDR75, JARID2, MYBL1, PYM1, SLED1, RRBP1, FAM234A, C1QTNF1, BBX, TTC12,
TBX6, RECQL, LEMD2, TAS2R46, LINC00472, INTS14, ASPSCR1, TES, MIER3, SOAT2, MTRR, SP1, HSBP1L1, MEIS3P1, ETV3, IGFLR1, MYO1H, SOX18, ZNF800, SRSF1, TFCP2L1, KRTAP10-7, OSM, SERPINB9, IL32,
LCK, SCT, ZNF333, MCRIP2, TRABD, ACTL6A, FLNC, PLEKHF1, METTL17, CAVIN1, UTP23, TRPM3, GATA2, POC1B, ARHGEF1, SAMD11, LEPROTL1, MC1R, ITGB4, BMP1, DNM2, TAF3, FBXO30, CCDC121, BCL6B,
RRN3P2, C1QTNF8, ZBTB20, NBPF8, CARINH, CREBRF, URI1, ELOVL5, TAS2R30, DPP9, TANC1, C2CD4B, ECI1, RCL1, ERMP1, ESF1, DHTKD1, HMSD, TAP1, AFAP1L1, AFG2A, SORBS3, MICALL1, RFX5, RBM38,
KCTD11, TPP2, FXYD3, GDF6, BKGD, TFEB, GATA1, IKZF2, TRIP10, GIGYF2, GCAT, COL4A4, SERPINH1, NCAPD2, SCAF11, CEP350, NPAS4, RAB9A, MAN2B1, ZNF35, THAP9, PRSS22, AK2, LINC00482, NBPF10,
NDUFS7, PIGA, ESPNL, ARPIN, UPB1, H3C7, FAM43A, SMA4, OAS2, TJAP1, ELAPOR2, TCF12, CPXM2, H3C10, NFATC1, LOC728533, SPATA25, ONECUT3, TOR4A, FNTB, POGLUT3, SPRTN, ESR1, NRG1, PLAUR,
VEZF1, ZFP62, KLF2, ITGB1, ATP1A1-AS1, GPANK1, METTL18, POLA1, MTSS1, FZD10, OTUD7B, LIMD1, DNAAF3, PRRX1, SYT2, CARD11, CRMA, PDPN, RBP1, PPP2R1B, ELN, FOXE3, USHBP1, SLC39A1, ADCY4,
PHF8, TET1, SLC6A6, NOC3L, NTN1, SH3PXD2B, NUCLEOLIN, SLC19A1, KIR3DL1, LENG9, LIPE, FAM3D, FLT3LG, FZD6, PBX3, GPR35, LINC02908, RIPPLY3, RASSF8, LOC388849, CCDC78, NAIP, SOX14, KCNK17, POFUT1,
TMEM139, FAR1, COTL1, RASL11A, ZBTB5, DST, LGALS9, FHDC1, PKN3, CCNE2, STEAP3, BANF1, CNN2, CD48, FLJ33534, PATZ1, TMEM255B, DACT2, AIG1, TMEM174, PKP1, TIPARP, MOB3C, CRIPAK, ZNF394,
LY6S-AS1, GZMH, TAS2R31, ZIC1, ZNF652, KDM5A, SLC6A5, ZNF146, PLEKHG4, BHLHE41
